Organism: Homo sapiens
Source: MSigDB 2026.2.Hs, Human Phenotype Ontology

Members (5):
CASP10 FAS FASLG PSMB9 RC3H1

Gene list: HP_INCREASED_CIRCULATING_INTERLEUKIN_18_CONCENTRATION
Increased circulating interleukin 18 concentration. An increased concentration of interleukin-18 in the blood circulation. []
Exact source: HP:0034447
